Organism: Homo sapiens
Source: Enrichr library TRANSFAC and JASPAR PWMs (part 3 of 5)
Set type: genes with a predicted binding motif of a transcription factor near the promoter
Resource: http://jaspar.genereg.net/html/DOWNLOAD/

Genes, continued:
CEBPA, CAMK2B, GNLY, FGD1, SREBF1, LRIT3, HBM, AIDA, TMBIM4, SPINDOC, HOXB6, KIF12, ERLEC1, ZNF34, SAXO4, SF3B2, LOC100287722, ASMT, MAGIX, MINDY1, NUP43, VGLL3, MTRFR, CYB561A3, CDK5RAP2,
LOC375190, MIR4289, ABCC12, DAGLB, MSRB2, SELP, FRAS1, KASH5, TSPYL3, CLCN6, TAS2R30, NPY4R, TIPIN, LINC02249, MED30, MARCO, SLC45A2, PTPN2, BTC, YARS1, PSG4, KCNK6, HAPSTR1, MYO1B, SFTA3,
CASP12, SEPTIN8, MED18, MYL6, PHF21A, LCA5L, SMTNL2, ETV4, EXOSC4, LDOC1, DNAJC5, CDYL2, TEX47, NUBP1, SULT6B1, TAF4B, LOC100131551, MIR3920, ELMO2, ANKRD16, TSC22D2, AKAP9, SAT1, TSC22D3, SLAMF8,
SF3A1, CASQ1, HSP90AB2P, CCDC190, OR2AG2, KLHL26, GSS, TRIM27, TMEM80, SCARNA21, SRBD1, SCD, PITPNM3, MYCT1, SAA4, LOC646999, IMPDH1, PDE4A, RAX2, DELE1, APOOL, LBP, FBLN5, KIF5A, BAALC-AS2,
PSMA5, IDE, EDAR, VPS29, ANGPTL7, TBC1D12, ZNF726, ARC, NT5DC3, MIR331, FHL1, MLXIP, PAPOLG, MTRNR2L8, MYO1D, HNRNPA2B1, OR52N2, LOC643837, CDKL5, ARPC4-TTLL3, MSL1, SEC11A, LOC253039, GIN1, CDKN2A,
FBXO9, BCAS3, IFTAP, PSME3IP1, TRAIP, PLPP1, PHKG1, MAPK7, SPIN1, CPB2, TRPV3, COMMD6, MYF5, H2AC19, RING1, KRAS, SELENOT, FLT1, PARVA, AA06, RBBP8NL, H2AC12, OR52A5, SETD4, IL4R,
NSUN3, TRPV2, P2RY12, MIR186, RUVBL1, SIAH1, GTF3C6, CYP4F24P, RPPH1, TMED1, CYB561D1, LOC283875, REXO1, CA8, LOC92249, PRPF38A, GGT5, OPRD1, POC1B, PRAMEF2, TMEM116, DRC11, HSF4, CD2, NRAS,
LOC650226, HSD11B1, MAGI1, C12orf76, ATP6V1A, PXT1, DAAM2, LITAF, TSPAN13, CDCP1, LRPAP1, LOC100144597, FGF7, LOC642826, MAP2K3, DAZAP2, CYTOR, PCDHGC5, LOC285033, CEP350, LINC00314, AFF1, C7orf33, PEAR1, MIR1277,
EDN3, FOXN2, ALAS2, GALNT9, PCSK2, TBC1D3, LEP, TTTY19, OR4K5, MIR2110, CBLL1, KIF27, CWC15, E2F2, POM121L4P, MAL, EPHB6, P2RX1, ANKRD13C-DT, MYLK4, LOC221442, SEMA3A, AMZ2, CXCL3, RAE1,
IL15RA, SPDYE4, STX16, DCDC1, BANK1, MDGA1, SNORD75, AADAT, NKX3-2, MIR631, TBR1, ST7-OT4, CCDC175, GPR161, CDC20, ECSCR, MBNL2, LIMS3, REN, ATP6V1G2, OR4C45, FLG2, CHGB, OR5AC2, GZMK,
PUDP, SNAR-A8, MAN1A1, ZNF837, SPRY4, GAGE8, FAM13A, SESN1, KCNMB2, PTPDC1, INTS10, CPO, ADAM29, SENP7, ZNF572, ZFPM2, MIR197, CDC14B, MIR4305, SMR3B, MYO1C, DMXL2, ROPN1, C1orf53, NEB,
MIRLET7F1, MMP16, MRPL17, SLC16A10, CCN6, TIPARP, LSM3, ZNG1F, IGSF11, DDX53, C9orf85, SNORD115-11, TCOF1, TCEAL4, CCDC86, DMPK, SLC18A2, FAM13A-AS1, NOTCH2, CYP3A7, VIRMA, MS4A1, DCLK2, PCDHA8, SRRM4,
OR5C1, NUDT4B, PRKRA, MRPS31, CDY1, KLHL5, SNAI3-AS1, C3orf49, RGPD4, PRRC1, RNF157, PRELP, AKAP1, HSD3B2, USO1, BCL2, ELK4, SFTA2, H2AZ1, EPC1, CXCL2, LIPI, TNC, SLC6A13, METTL6,
NDUFAF4, HSD17B1, DPY19L2P2, ST6GALNAC4, MTHFSD, SNORD48, OSM, GNAT2, TFE3, CHRM4, MIR3158-1, HCFC2, ZNF17, ZNF470, TTC5, SNHG7, BANP, ADGRF4, SLC71A3P, PSMD3, VPS13C, GADD45B, KRR1, RAB19, CFDP1,
HAND2, VWC2, SNORA56, WDR12, RGS16, CDAN1, RPL8, FAM229B, TMEM132D, IDH2, RIT2, KCNF1, RIC8B, IL7, BBOX1, LOC100132832, LOC728024, TRMT2A, LOC100128076, MDK, HCG4B, ANAPC13, DZIP1L, TAP2, POLD4,
B3GALT1, GTPBP4, NHLRC3, ARB2BP, MIR661, RPL24, TTF2, SYPL1, TVP23B, DAXX, NDUFV2, ZIM2, NWD2, MALSU1, MYPN, PRR12, FASLG, ZNF71, DNAJC7, NMUR1, ESRP2, ANKIB1, ZFYVE28, IRX4, PNP,
GALE, CARF, ARL4C, KCNA2, OR10AD1, MSH5, SPRED2, ZNF200, PCDH11X, FKBP9, DDX49, SEPTIN2, LOC100288842, MIR526B, PMS2, PIK3CD, USP10, MTSS2, BAGE3, SLC30A1, HTR3A, ATG4B, NAALADL2, LOC100101266, OR13H1,
IFNA13, HSPB1, CTSK, CSKMT, MEP1A, ZNF37A, PRDM1, PECAM1, MMAA, UBE2B, TRUB1, LOC100303728, PAGE1, HRK, NIN, SNORD94, H2AC25, WDR4, FBXO17, PRNP, C22orf39, SNORA65, LRRC58, CAMP, SNX19,
PLEKHB2, NOSTRIN, DYRK2, ATP6V1H, GNAZ, NUP210P1, STK17B, WDR13, ESRG, OR5B3, URB2, MCF2L2, IRX2-DT, NADK2, IFNAR2, CEBPE, RAPGEF3, PLS1, SPCS3, MRPL51, GCA, REL-DT, EXOSC7, EEF1AKMT1, SERPINB6,
LOC100128054, TNPO2, DSG2, RNPS1, LMNB2, SNORD29, BNC1, GCSH, PTK7, DEMA1, SPATA21, ZNF629, GUSBP1, FAM3D, CTF1, MCRIP2, LHPP, PWP2, PIP5K1P1, CPN1, SPINT2, CTLA4, NALF2, SNORD32B, BOP1,
CEP128, CDC23, SH2D7, WASH2P, GUF1, MIR3913-2, SLC12A1, IFT27, PANK2, MIR2909, SLC22A16, EMC9, CYP2S1, PCSK4, LOC728190, MIR3648-1, MIR1-1HG, TMEM11, TSPAN6, RPL23AP82, FANK1, MIR4272, RHBDF2, BLMH, BICD2,
DONSON, GABPA, ANKAR, LGALS7, RPL14, OTOP1, UHMK1, MLKL, TBC1D4, MIR892B, METTL22, MIR101-2, IQSEC3, TMEM88, HOMER2, CLDN14, TDRD9, FGF20, ILF2, TCF24, HLA-H, GFOD3P, REREP3, RBP4, SEC16B,
MIR635, RBM12B-AS1, CT47A1, SLC9A8, TBX19, TRAM2, LGR5, OR8S1, ALKBH2, PTGES2, TCEAL9, ACTBL2, TMEM35A, ANO4, MMP28, MIR1260A, ZAN, UBXN4, CADM3, SPATA22, VAC14, TMTC4, LOC100134229, CCNI, PNPLA4,
ELMOD1, LGI1, SKA1, BMP5, FAM114A2, GPR6, CYB5R1, ABCC6P2, TTC7B, RHOXF2, GOLIM4, RRP9, OR4M2, RFX5, ZFAND1, STARD5, SENP5, RAB23, MIR16-2, MCM7, AKR1C3, PASD1, IL3, CCDC62, SNORD115-9,
KMT5A, PRKCSH, TRPM6, TTK, SNORA5B, MED27, HDAC3, PEBP4, UPK1B, FHOD3, GLI3, RAB6B, INTS4, PTPRH, TTTY8B, NID1, LOC646982, FAABTP, KISS1R, PTPN5, CDC27, ANKRD23, FOXG1, FLT3LG, MRPL44,
CLCN5, PRDM6, SNX11, OTC, OR7E91P, MAMDC2, FGF13, PABIR2, DLEU2L, M6PR, DYNLL1, FRAT2, CMKLR1, TAF13, BCORP1, ID4, PIKFYVE, TRPC6, PLA2G2D, TALDO1, SUPT20H, IZUMO1R, USP9X, GON7, FBXO38,
TCEANC2, ITGB5, WDR86, FEZ1, PRDM16, MYCNOS, C1orf50, SNAR-E, TPD52, MTMR2, SMAGP, METTL14, SNORD109A, AP5Z1, ATPAF1, SNORD35A, SYNE1, STX18, PDCL, ZNF266, H4C16, CELF1, SPATA31A7, RAB11FIP1, COQ10B,
ZBED5, SMPD2, RIPOR2, DOK1, CCDC157, PALM3, LOC347376, E4F1, ZNF568, LOC100192379, GIMAP2, TMSB10, ZBTB45, TMEM176B, FKBP9P1, GATA2, SNRPN, MIR369, AZGP1P1, ADIG, LDLRAD1, MIR340, FNBP1, ANXA13, MPV17,
CCDC61, LOC388942, SNX7, SLC30A8, RPS26, KCNQ3, MRGPRD, FHL3, NSF, MIR4270, SNORA12, DUS3L, MTMR12, IFIT2, POMP, RCOR3, SLC5A3, DRC8, OR5T1, ZSCAN12P1, CDH2, MCTS1, DSN1, CNOT11, LOC339568,
RPL23AP32, PRRC2A, OR8D2, ZNF581, AKAP6, SPRY1, FAP, MTFR1, PHF5A, NLGN4Y, ACTR3BP2, SYT15, APOBEC3B, EED, GPR148, DIPK2A, FKBPL, MIRLET7D, LOC100130872, VGF, P2RY10, LOC284233, DCAKD, APOBEC4, CLDN12,
MIR670, KCNV1, HRH1, SPOP, ARL8B, MIR511, FABP5, OBP2B, FSCB, BRD4, ARSI, VCAM1, PDE4B, SPARCL1, HCG4, LOC401463, TEX12, SNAR-A1, HEPACAM, GPR137, WTAP, UCK2, MIR2054, LELP1, SLC6A11,
SLN, DUOXA1, CHD7, PPRC1, PCDHA11, H4C11, GOLGA7, HULC, HSD17B14, LOC100129138, TATDN1, ZNF398, NSRP1, SRSF1, OTUD6B, EPHX2, ALG5, NSD3, MIR181B1, MST1R, SPDYE3, H4C5, TMC7, GPHA2, ZCCHC24,
C14orf93, IGFL4, MIR653, CLDN23, SNORD115-16, NANP, ZNF831, GAL3ST1, GPR45, OXR1, LAYN, MPO, LAMA3, CES5A, EXOSC9, LOC154449, ASAP2, LOC729080, PDK2, ASPG, CRTAP, LOC100134868, OR6Q1, LINC00114, RNF187,
EZR, ZNF843, TYW1B, DGKA, OSGIN1, GPR15LG, FLVCR1, SPATA31A5, MIR548Y, CSPG4, GTPBP1, PSMC2, ZC2HC1A, IMPA1, NID2, IMPG1, GAA, LOC100133161, TAF1L, TBKBP1, BCKDHA, DCD, SYT11, DHX8, LOC100507537,
ZDHHC23, CKLF, C8orf76, KSR2, DKC1, GPR35, FLJ40852, DESI1, DVL3, PIF1, PARVG, BTF3P11, IQCB1, MIR539, CXorf49, SIRAL2, LOC100132273, GLTPD2, LKAAEAR1, LMX1B, SLC12A8, SETD9, LOC340073, AUH, OR56A1,
LOC100506144, ESPNP, MAPK3, SNORD114-5, EPX, PITPNM1, MIR301B, LCN6, SNORD63, FUCA2, SNORD12, DMRT2, LOC100506581, SRD5A1, PABPC5, RTL8B, LOC650293, LOC100505912, GPR62, RGS6, RPS27L, UTY, LOC440419, TIFAB, FAM43A,
TPST2, IFT22, SYT12, JAK1, RNF170, AP3S1, MIR3912, ASAH2, ALG9, MIR148B, SOX13, HMGN5, FAU, MBL2, ESPN, AP1S1, NKD2, ZMAT1, CBLC, SEC22B, NFATC2, FMO1, PRKAB1, CEP89, NANS,
GORASP2, OR9K2, SKIL, ABCD3, OSTCP1, COXFA4L3, RORB, LOC285735, TRIM6-TRIM34, CDYL, TGFBI, DYNLT3, LINC00239, GFOD1, OR2J2, NOP2, CPEB3, RRM2, MEIS3P1, RHPN1-AS1, RAPGEF5, OGFOD3, MMP26, PABPC4L, ASPHD2,
PTN, NOP14-AS1, FAM182B, RECQL5, GPR183, CHCT1, HDLBP, LPIN1, IFNG, LIN52, SMIM19, SNORA11, SMARCA2, ITPKB, XKRX, CCHCR1, SIGLEC8, NFRKB, KHK, ACAD9, OASL, YPEL1, HVCN1, PSMB10, CREBZF,
MIR18B, DCC, MAIP1, PDIA3P1, RPS6, PRR15, RP1, CD180, HSPE1, ZCCHC9, LOC643201, RPL21P28, NKAP, HTR1B, PCDHA3, HAL, VIM, OR7E24, SRFBP1, RMI1, TG, EML1, LOC285540, MAOA, SYNJ2BP-COX16,
PNPT1, XK, COCH, MIR146A, AKNA, NOAZFP, SULT1C4, MIR628, PCDHGB4, KIR2DS3, FNIP1, TFPT, KDM4E, REC8, BPIFA2, ZNRF2, LRRC39, TUBD1, MIR216A, ELP2, RAD21-AS1, MAU2, NSUN5, ALPK2, TMEM201,
TTLL6, SH3RF2, ARAP2, OR5AK4P, POLQ, ZMAT3, CTTN, CAPN3, ADH1C, KAT7, MAPK8IP2, ITGB8, HAUS4, CTNNA2, DYNLT1, MIR591, UBE2W, SOX3, COA4, HEBP2, MATN3, MT3, RIBC1, LYRM7, DHX38,
CENPM, ZNF19, SETDB2, ZXDB, ZNF662, ORC4, LOC100133991, MIR335, CALCOCO1, KBTBD11, ATXN10, RNF32, LGALS3, CACNB4, XKR3, CALR3, PIM2, OR4D9, PSG1, KCNMB4, C1orf198, SLC7A14, CCNJL, WFDC21P, NRCAM,
ARHGAP31, COL21A1, KRTAP10-11, AFF2, HBE1, GNGT1, TBX18, CAV3, BAD, TBC1D23, RGS12, FGF4, COG7, NT5C1B-RDH14, NELFA, PYM1, FDXR, CAPN2, GK2, DDX18, CD38, UFD1, TPI1, LIPH, GUSBP15,
CSDE1, SLC25A41, ITPA, NRXN1, WIPF1, AURKC, PHACTR2, GLIS3, LOC57653, MYL6B, PGAM4, GRIA4, ROBO1, CCDC39, HACD2, ELP6, CHAC1, GPR75-ASB3, SLFN12L, CARD18, LOC388387, VCF1, KRT37, NPDC1, PKHD1L1,
MIR216B, C8A, CD1E, COL28A1, RAPSN, CNKSR2, HAS2, FANCD2OS, HOXD10, COX8C, ANO6, ADAD2, MOB3A, EMC8, COPS7B, LSM4, OR5K1, PNMA1, HDAC11, TPM2, DERL1, ESD, DSG4, GNPAT, ZBBX,
LCE3D, EMC1, DNAJA4, DNPH1, MIR188, FAM90A14, RBP7, FBXW10, LOC145783, SYT2, RANGAP1, LOC79015, VN1R10P, CA1, CITED4, NFE2L3, ZNF525, PMS1, RNF39, WAC, MIR3606, SLC13A3, HTN3, MIR890, ABCA13,
SEL1L2, KLF10, EPS8L1, RYR2, TUBB4A, UPK3B, RAD21L1, RUNX1T1, TUG1, TLCD3B, SPTSSB, SLC9A6, KRTAP21-2, LEAP2, SOHLH2, CT47A6, TANK, BORCS6, TRIM31, DOCK3, ITIH5, APOA4, CPA5, HAS1, DHRS4-AS1,
OR51F2, CDH8, C5AR1, SNHG4, NTHL1, SLC38A4, COL18A1, SNRPB2, TTC21B, MIR550A2, ZNF124, NME5, ACTR2, IKZF5, ARHGEF40, ZNF668, SHFL, TTLL5, LOC440704, MRPS10, NACA4P, GLYATL3, OR5M10, LHX2, RND1,
PARPBP, ELP1, GLG1, AMIGO3, P2RY13, RADIL, MIR1915HG, DKFZP566F0947, MIR611, KLHL32, DSCC1, LOC285577, HCP5, SNORA36B, STAC2, TIGIT, CAMK1G, DYNC2H1, SHLD2P1, ZW10, ZNF785, MIR504, PTENP1, CGB5, RHOD,
DPM3, NR1H3, NUDT3, OPTC, EPB41L4A-DT, HCG22, SLC23A1, UBA1, ADGRG4, NDUFB11, OR14A16, PSMF1, SCNM1, ZNF205-AS1, DMD, SHOC1, ZNF83, UGT2A3, PAQR9, LCE1B, OSBPL8, STPG4, BTF3L4, ADAM8, CDKN3,
F2RL1, PIP, ETFBKMT, RPRM, L3MBTL1, GRHL3, PRICKLE1, OTUB1, TM7SF2, IFT38, PRKAR1B, MIR22HG, SDSL, CAPN13, BICC1, DICER1, OR8K1, FARP1, IRX1, SLC25A33, CEP68, SNORD18C, CEP85L, OR4F15, CERT1,
FOXI3, USP39, GLT8D2, ZNF737, VTRNA1-1, GLYATL2, FAM226B, GCK, SIRPG, C10orf88, INTS9, MIR148A, AS3MT, MIR650, SUGT1, SLC4A1AP, PLEKHA7, CDC42SE2, ACOX3, SAA3P, ZNF215, KCNK2, LOC26102, CCDC88B, RTN1,
EIF3E, SNCAIP, MIR3170, ACOT7, PPIP5K1, FLJ40194, FAM227B, TNFRSF11B, ZNF630, EYS, SYT14L, CNTRL, IQCF1, GAGE2B, LIMK1, HBS1L, HAUS6, COL22A1, PRAMEF20, MOG, OR8A1, SHLD1, LOC285692, EGFR, ARF2P,
SPC24, PANX1, LIG4, STAC3, FLII, LOC643749, CCL7, ERGIC3, FANCM, ZNF689, ARTN, SLC7A5P1, TREX2, UBA5, GPR180, ADIPOQ, BMP15, DBNDD1, ATP5F1E, RNF216, OR1G1, OR13C8, PARP6, PACC1, SPDYE1,
LTF, CCL14, TBX6, SPMIP8, NLRC5, ALPG, GNA15, ZDHHC16, DDX6, ZNF517, LOC283404, C2, TIAM1, ART3, MICB, LOC731275, LOC401588, SYNGR1, FKBP11, GLS2, LOC442211, OR4N5, CYP4Z1, CAT, MTRF1,
ERMAP, DCSTAMP, FLJ35390, BBS2, TDRKH, BCAR1, CLIC4, GLT8D1, DDX1, DPY19L3, TULP3, SND1, DIO3OS, F13A1, CPS1, FAM193B, SNORD76, ZNF584, SPATA20, RBPMS, RFNG, PRTG, OCLM, PMFBP1, PER3P1,
MAD2L1, MIR1247, QRICH2, MCM3AP-AS1, IDI2, SLC10A1, TGFA, PSORS1C2, PRRC2B, TBPL1, ZNF439, TUBB2A, SLITRK5, CBLIF, MIR941-1, EGOT, ZFAND4, GATM, ZBTB7A, PGP, TMED7, DNMBP, ZNF679, C1orf115, UPK3A,
TNKS, TMEM255A, AQP4, CXCL11, PDE4C, SNORD108, OR2A20P, SCT, SNRPF, OR11H2, DDHD1, PBOV1, CLU, MGME1, SYCP3, PKD1P1, FBXO36, RSPO2, LOC220930, ANKRD37, NOD2, MEGF8, S100B, EPN3, POM121L1P,
KIF2C, HAND1, ARHGAP27, IFNGR1, ACOXL, CNOT4, NEU1, NDUFA8, PARP11, REXO4, SCAPER, PHB1, MIR208A, DNAJB7, MBD4, INCENP, NOX4, SMIM14, LCE3C, CENATAC, LRRC42, SNX24, RPL19P12, AGMAT, TRAF5,
LOC100131257, APBA3, SINHCAF, EBPL, SIRT5, CAMSAP2, RCBTB2, ETV3L, OR4K14, PCNP, FAM185A, ABCA9, ALKBH5, CDC25A, SLC35A4, LOC730227, LOC388948, RPAIN, EFEMP1, LOC728407, EDC3, LZIC, ZNF674, MARS1, PHPT1,
CEP83, SLC11A2, SMIM3, SCARNA15, EPHA7, ZNF773, LOC643008, RAMP1, CLIC1, LOX, ZNF287, PLK5, C1orf21, COPG2, TRIM39, BSPH1, FAM199X, PSMB6, MYBL1, NIPAL2, MIR105-1, SERPINA13P, WDR89, BAG5, EP300,
FCRL4, LOC728192, CYTH2, AVPR1B, C9orf43, IRF2BPL, F8, CYBB, GRHPR, PTGIR, HMX3, TAF7, STMND1, NTMT2, EID3, SHBG, OR4B1, SLC18A1, AKR1C4, HMGCLL1, SNORD64, REG4, ATF3, PAAF1, UBXN8,
CFAP97, MIR320D1, DCAF16, ZGLP1, MAPRE2, IL9R, IGFL3, STXBP4, TMEM229A, ANAPC1, CDHR3, ZHX1-C8orf76, DEPDC1B, METTL5, CLDN2, COX6B2, SARDH, GULP1, OR8H1, TOB2, LOC100132774, CTAGE11P, CIMAP1B, AKAP19, MYO16,
AAR2, SCUBE2, STMN2, MIR3661, MTERF1, ARL4D, CPNE8, GRHL2, KBTBD13, LINC01590, PAX9, NKAPD1, APOBEC3C, ZNF84, DUS1L, PDGFRL, MYC, OR10J5, NUDT6, PERM1, MIR604, METTL1, EDEM3, NPTN, C4orf33,
COQ9, LOC285441, KCNJ13, AQP4-AS1, OR51E1, NAPB, WDR25, TGIF2LY, FBXO27, CFAP20, MT1A, LOC283688, AGAP2, ITGA2, KRTAP19-8, FAM90A18, LTAP1, SLC2A13, TMOD2, SREK1, ADGRG5, SVOPL, VWA5B2, ST13, MICALL1,
HES6, FAM149B1, SYNPR, SLC26A5, PTH2, HSD3B1, RAPGEF4, LOC100128675, MAF1, TTYH2, RGP1, MIR658, CLEC11A, SMOC1, KATNAL1, TPRN, ATP1B2, TOP3B, RLN3, CDK5RAP1, ZNF28, IL12B, TDRD5, ALDOA, CCNE1,
ZNF286B, LOC283867, LRRC19, SMURF1, LOC151162, F7, ZC2HC1B, KIF9-AS1, AHCY, RAB11B, ITPKC, LOC390595, TAF4, SLFN5, ENKUR, POLG2, HMGCR, MIR580, OR2F1, ARL2BP, TECPR1, TIMP2, P2RY8, ANAPC16, LY6H,
PTK2B, SHISA4, DCBLD2, SSBP3, SIRPD, LRRC37A5P, GPRIN2, RBM10, CLEC18C, LOC100288069, FAM86C1P, ZNF385D, IGF1, GABBR1, PPP1CB, MAGEA10, QKI, UNK, OR6C4, IST1, PAFAH1B2, PEX11B, EN1, SLC16A7, LRRC71,
PLGLB1, MIR20A, MAST2, GFPT1, SRPX2, DRGX, HSPA9, DTX3L, MCC, SCOC, MMRN1, GPAA1, RTN3, EFNA5, GOLT1A, CASP9, ADARB2, PACS2, GPR82, THBS1, MRPL15, HTR2B, PTF1A, QRSL1, KLF16,
DCLK1, HNF1A-AS1, COP1, ZNF594, VPS35, VRK3, NDUFAF2, IL6R, ZFC3H1, LRRK2, RIMS3, SHC1, HAAO, OR5K2, KIF15, NUDCD1, LINC00520, HMGB3P1, PYHIN1, CUBN, CLCA2, SNORA51, SH2D1A, IFNL3, TINAG,
RAN, KLHDC4, SHMT1, PHF23, H3C2, LOC100129550, UGT2B28, KCTD8, C2CD4B, ZDHHC7, SDC3, CELF3, PGD, CLRN1-AS1, CATIP, OR5B2, RPA4, ZC3H12B, PAPOLB, TRIM7, SLC30A6, GRPEL1, PAQR8, ZNF623, RHOB,
SYTL2, E2F1, SFI1, KIDINS220, TESK1, HACL2, DZIP3, PTRH1, FBXO43, GPHN, FAAH2, DEFB123, FRRS1L, FAN1, MIR374B, LOC100506023, INHBB, MAGEB2, ACADS, KLHL21, PLK2, PPCDC, SAP30, DPP10, CFAP46,
LAMB1, GTF3A, MIR4313, FNIP2, CSHL1, TBX20, RFXANK, PGM3, PLCB1, UNC79, CYP8B1, FMO2, HS3ST4, CYB5B, USP35, TMA7, LINC-PINT, SAMD11, FKBP1AP1, SERPIND1, KCNK12, KATNA1, PUF60, UBE2E1, STRC,
OR7A5, CIMAP1A, GPANK1, OR1A2, LOC100507053, MRGPRX1, FAM74A3, EXOG, OTOGL, COA1, IRF9, HDAC7, NUDT10, KCNQ1DN, OR2T27, ST3GAL6, DUOX2, MBNL1, SAMHD1, LMAN1, TMEM38A, MTUS1, USP6, CCNL1, PSAP,
FKBP1A, ETNK1, MFN2, APOBEC3G, LRRC3, HNRNPAB, FCGR1CP, MIR29B1, NCALD, OLFML1, DDIT4L, TNPO3, LOC440461, LINC02693, GSDMC, SNORA18, MIR423, ADCY10, HHEX, GHRL, CXCR2P1, HNRNPK, NCAM1, HGSNAT, ELF3,
ASTN1, WHAMMP3, DDC, SLC6A3, MON2, RBM8A, DSG1, ZNF555, OXSM, CCDC136, NTMT1, PHIP, PTGFR, POU2AF2, C1QTNF9, ADI1, NSG2, RPTN, ASB13, FFAR1, GCLM, OMA1, MIR1178, CDKN2B, RIN3,
MORF4L1, RYR1, AGO3, GOT1L1, DENND1B, NCOA6, TEX41, UFC1, ZNF282, NUB1, RPL29P2, FBXL15, P2RY11, LOC646268, TARDBP, YAF2, GML, DIMT1, PMVK, SORCS1, C1GALT1, MIR141, CDH1, ACVR1C, SAP130,
CYB5R4, RP9P, MIR107, COPS2, SELL, LCORL, CSRNP1, TMEM117, GAPT, SECTM1, KAZALD1, PAK2, SACK1C, ADAM21, TNS3, CHRDL2, CCDC91, FOXRED1, FLJ37201, PRR20D, KATNIP, MIR876, SMO, LOC442459, SMAD4,
PSMG2, RNF212, MAML1, TNFRSF11A, GDI2, C19orf12, GSE1, XPO6, GRB7, H2BC9, MIR641, LPP, LGALS2, FAM131C, MRC1, PIGO, SLC41A2, FGF23, ARF1, BTBD8, OR51V1, KPNB1, IL22RA2, JPT2, DEFA4,
MIR556, MAN2C1, SNORA20, OR6B2, SLC9C1, C15orf40, PARS2, H3C7, ACYP1, LCOR, LYRM1, MSI1, PA2G4P4, CCDC14, KLF7, MIR4280, MGC15885, KITLG, SNORD139, PAK4, TEX55, MIR3612, ACAD8, CHFR, DYNC1I1,
LACC1, OR5W2, ACTR3C, BLOC1S1, POFUT4, WDR43, WDR45, MORN3, PCSK6, FBXL13, ENO1, STN1, RANBP2, GRN, GYPC, FBXO10, LOC646214, C18ORF21, KRT10-AS1, COL4A6, KLLN, PI4KA, PPP1R2, TMED9, NEMP1,
RSBN1L, FXYD3, HSFX1, IFNA2, PIGR, ZNF175, RUFY3, ACP4, UFM1, STAU2, ZNF800, UBQLN4, SRPRA, MIR218-1, CDH17, CACFD1, TEX2, THAP12, FAM221A, ALG3, ALX3, TANC2, CNGB1, HECTD4, MFAP3,
PRAC2, STX16-NPEPL1, MIR603, ZNF33B, HNF1A, DRICH1, IFT54, WASH7P, CFD, TTTY2B, GPHRB, TSPO2, C6orf89, ATXN2L, MIR3121, SNORA50C, IGF2BP2-AS1, ZNF672, EXOC3-AS1, AMD1, HADH, C9orf152, OR2AT4, GGT1, ZNF232,
SNORD114-1, PTTG1, CCL23, MTHFD2L, COL9A1, POTEG, ZNF490, NADK, LOC100287632, SNORD26, LOC150935, CDKN2D, B3GAT3, SSR4, DDX3X, ZNF479, LINC00240, ARHGAP36, UCN, CHRNA7, SAR1B, LEPR, OR2A7, FXYD5, C6orf136,
FCGR3B, LOC642852, POLR1H, OR12D3, FCAMR, BOK-AS1, LOC646862, C22orf42, LOC100303749, TMEM87A, SLC9A9, SNORD115-43, PAN3, FAM47E, FHL5, INPP1, AR, SF1, TUSC3, OR2B11, LOC442421, ODF4, CTXN1, OR52N5, IL2RG,
NLRX1, DNAJA1P5, LOC399881, GARRE1, STARD3NL, FGG, HIP1, ICA1, CDS2, CEP112, RBM15, SNORD114-25, OR5D13, ZNF557, TMEM131, BPNT2, CHKB-CPT1B, RAVER1, CRYBB2, HOMEZ, LOC100498859, SLC28A3, NYAP1, BAK1, SWAP70,
LOC440028, C22orf23, SON, PDIA5, RMDN1, EIF4G3, ZNF322P1, CLEC4C, TAAR9, UFSP2, PAFAH1B3, OR8J3, DMKN, OPN5, MIR1249, TRAF3IP2, PCDHB8, KLK9, SLC4A3, SMIM26, NDFIP1, APP, WASHC2A, DNAI4, KRTAP2-2,
AHCYL1, CT45A6, PCSK7, MTMR14, SCARNA12, SLC5A9, NMUR2, SFMBT1, RAD1, UBE2H, MIR3169, CCDC142, LIMS3-LOC440895, DRAM1, C14orf132, ZNF738, ELK1, GPR75, GLA, BICRA, CLMB, PARN, ENDOD1, RGPD2, L3MBTL2,
CPNE2, PCSK5, H2AC4, RSRP1, CACNB3, HLA-DMA, SNORD114-29, MIR548A2, SMIM11, MFN1, ABCG1, MTA1, ZNF708, RNF121, TOR3A, EPYC, CYP27C1, ATP1A2, SORBS2, OR4C3, WDR76, GPR179, EEF2K, NPIPB3, SAYSD1,
TMED8, OR51D1, PRKAG2, SNAR-A2, PRR27, ERICH5, DCP2, DNAJC24, IKZF4, LPIN2, RBMY1B, BLCAP, SAMD12, LOC644189, PPWD1, CYP3A4, COASY, TPD52L1, NATD1, SVIP, RAB35, CATSPER3, SLC5A2, CENPL, ZNF749,
MIR4260, EPOP, ANTKMT, CLEC12B, SPTBN1, TRIM16L, MBTPS1, TGS1, SNORD116-3, MIR144, PRAMEF11, RAB11FIP2, MIOS, YIF1B, SLC26A6, LOC728739, GPBP1, ZNF583, CLLU1, LIMS2, MAGEA8, OR5E1P, SRSF2, CSN2, LOC285205,
VSIG4, SCNN1D, ALG1, GPR155, PSEN1, EMID1, SFTPD, PIK3R2, TRAT1, CREG1, POC1A, AOPEP, RPA2, RC3H1, ST3GAL3, MAPK9, CCNG2, MESTIT1, OLFML3, MR1, STATH, MIR219A1, DGKH, PKP4, ZNF320,
DDX3Y, GUCD1, HSD17B11, ZBTB10, PCDH10, LRRC7, NGB, AP4B1, ZNF559, CD47, KRT18, BCO1, LINC00102, NDUFA12, ZNF549, ACAT1, TSTD1, TAS2R46, GIPC3, ZPBP2, BBX, TSPAN3, CEP170P1, DNAAF9, NCR3,
MBLAC1, DNMT3B, MIR1912, FCRLB, EXOC7, GGACT, SNORD79, FBXO8, NMT2, KIAA0513, REXO1L2P, COMMD4, OR5M8, GOSR1, MYB, STEEP1, ELOVL2, HCRTR1, NRL, MIR3180-3, KIF1B, MGC16703, LRRC57, QPCT, TAS2R9,
ANKRD30BL, C4orf46, TCAF2, FBXO39, ZC3H14, RILP, MIR3688-1, LCE2B, SLC1A4, FRMD3, KIR2DL2, MCTP1, KRT86, MAP4, LRRC52, KRTAP17-1, RCC1, TRPC3, AUNIP, MIR3156-2, MMP10, SPATA31A3, CGGBP1, ELAVL1, NOX1,
PEG10, PARP16, SNORD102, LPCAT4, TCF15, AADAC, JAGN1, BRCC3, GNA13, PCYT2, SLC39A3, DAG1, MAPKAPK3, NLE1, ECD, HEATR4, SIGLECL1, LOC100289341, ADAMTSL1, TMEM8B, ZFP28, STAMBP, B3GALNT2, IQSEC1, SIN3A,
ZNRF3, LOC100286938, NT5E, ITM2B, CCT6A2P, NPVF, LOC100289673, DNM1P41, SOD3, L3MBTL4, ZBTB8B, TPRX1, HAVCR2, KLHL6, GAGE2A, VEZT, ZNF436, RBIS, SNORD116-8, CPNE9, APRT, PCDHB3, CTDNEP1, ATOH7, OSGEPL1,
NPPC, SYBU, VWCE, NCOA3, NRAD1, CD52, NBN, LMO1, FCHSD1, SCN9A, LOC157381, CDK12, NPSR1, DSE, VPS18, DIABLO, AMN, PFDN2, BLOC1S5, PCBP1, ABTB3, RNF125, IL37, VDAC3, IPO5,
SLC35C1, PRRX2, VAMP5, VPS45, CDKL2, SPATA31C2, TMCC1, SNORD16, INPP5D, PGAP3, TTC29, CALHM5, SPESP1, TPM4, GSTA1, EVL, CSNK1D, VMAC, PRKAR2A, RACGAP1P1, CKMT1A, NDUFB9, POGLUT3, SPATA19, GTF2A1,
RUNX3, NUDT11, OR2T1, ZNF121, RBKS, AP5M1, KDM3A, C8orf44, RAF1, PRR30, SIGMAR1, SLC25A22, TP53I11, MIR337, GPX5, LINC01312, ELP4, TOR1AIP1, ATP6V1F, PPP2R5D, SNORD115-18, TCEA3, HINT2, KIF14, PRRC2C,
DCX, MRGPRX4, PTPN11, GZMA, MIR1278, KRT20, NPFFR1, OLAH, NAV3, WASHC1, LBR, ECI2, H3C12, MOCS3, ITFG1, SRSF7, CCDC196, LHFPL1, OR1C1, CLK3, DAND5, LOC285419, MGST3, CTAGE4, NLRP11,
IFT70A, PRKX, MRPL16, PRKAA2, NDUFAF7, PLEKHO2, TBC1D3F, LEF1, NFKBIA, CAMK2G, FKBP4, TLCD4, PEX6, GLRX2, ZNF544, IFI27L2, SERPINA4, DR1, MACC1, UBR1, GSPT1, KBTBD2, CFAP43, MBD2, INTU,
LOC284276, USP49, ATP5MC3, RPL23AP7, CCZ1, ARL14EP, SERPINF1, UBLCP1, ALX4, FARS2, RPF1, LOC653566, HMGB3, RPS15, PHF20, SNRPD1, TENM1, ZFPM1, NBEAP1, FLJ20518, ZDHHC4, USP25, HASPIN, HAX1, SLC38A7,
PIAS3, CHN1, OSBP2, MRNIP, ATXN3L, MOV10L1, MAP3K7, CNGA1, GPR18, ARRB2, MAP10, LIMK2, SNRPA1, HIC1, SAA1, SYT13, GINM1, METTL3, MIR7-2, SYCE1L, LYST, UBE2D4, PRDM12, FTCD, LOC100128640,
PATZ1, NDUFA11, IL33, CYP19A1, PTPRJ, SAC3D1, STARD8, ITLN1, PCDHGA4, VCX3B, MIR621, NDUFB4, ZFAS1, MTRNR2L5, INVS, TMEM31, CCDC8, LAMB4, MTAP, NPHS1, OR2A4, LCE5A, PLD2, PDE5A, OR11H6,
GFOD2, IL2, SNORA69, IL36R, LOC285972, MIR542, GYS2, PRR29, CCDC178, FAM124B, DCAF6, EPAS1, OR4S2, VPS51, USP20, CLK2P1, TSC1, TLR1, PTPN20, SULT1C5P, RAB3GAP1, NMNAT1, ZNF781, NDST2, GRID2

Gene set: FOXC1 (human)
